Organism: Homo sapiens
Source: Harmonizome dataset GO Molecular Function Annotations 2015
Set type: molecular function

Genes (118):
IL38, PDGFRA, IL7, IL2, ERBB4, TYMP, IL37, FGF8, FGF17, IL12B, APP, FGF5, VAV2, IL1A, TOLLIP, TIMM50, FRS3, IL36RN, VEGFD, FGF20, FGF6, FGF23, CBLC, GRB2, FGF19,
FGF2, TXLNA, PTEN, EREG, MS4A1, FGF21, SDCBP, KL, FGF22, FER, IL4, IRAK1, IL12RB1, CSF3, IL11, PDCL3, GREM1, PTPRJ, IL10, VEGFC, EGF, SNX4, ECM1, FGF10, EFEMP1,
PDGFC, NHERF1, FGF16, FGF9, TNK2, PDGFD, EPGN, BTC, PDGFA, TLR5, FGF18, SRC, FGF3, ESM1, IL36B, PDGFRB, SHC1, FYN, FGF4, ERAP1, AREG, LINGO1, IL6R, PDGFB, TGFA,
HBEGF, ITGB3, SOCS5, IL9, SNX1, GLMN, KLB, FRS2, JAK2, IL12A, GATA3, IL1RN, YES1, IL36G, CSF2, ITGA5, ADAM17, IL5, IRAK4, IL23R, IL6ST, IL36A, TLR9, NPTN, ATXN2,
ARF4, VAV3, PLSCR1, TRIP6, SNX2, LYN, FGF7, IL21, VEGFA, IL1R1, IL1B, RNF126, IL3, DAB2IP, IL6, RNF41, FGF1, CNTF

Gene list: growth factor receptor binding
Interacting selectively and non-covalently with a growth factor receptor. (Gene Ontology, GO_0070851)
Link: http://amigo.geneontology.org/amigo/term/GO:0070851
